Organism: Homo sapiens
Source: ChEA3, GTEx co-expression library
Content: the 300 genes whose expression follows the factor's most closely across GTEx samples

Co-expressed genes (300):
FOXC1, TBXA2R, FOXL1, NTF3, HCCAT5, LINC02398, HAUS7, TBX18, SLC25A34-AS1, FBLIM1, LTBP1, WTIP, LINC00670, SUSD5, FOXS1, MFGE8, COL14A1, MSC-AS1, HTR1B, CHSY3, IGFBP7, PRKG1, PLS3, CASC18, C1QTNF2,
FRZB, ACTA2, KCNA5, CNTN4, MRAP2, HEY2, CAVIN3, COL8A2, PRDM6, MCAM, BGN, FMOD, CDH13, MYO1D, TAGLN, NOX4, TRABD2B, RGS5, CPED1, C12orf75, IGFBPL1, ACAN, COL18A1, PPP1R14A, FLNA,
TMEM47, LINC01600, ANTXR1, LINC00310, NTRK3, SMAD7, WWP2, LOXL1-AS1, ITGA8, RASL12, PRDM16, LDLRAD2, CALHM5, TWSG1, SMIM10, EXT1, NXPH3, AEBP1, LINC02544, LDOC1, SCARF2, ZFHX3, ITGA10, SOST, DACT3,
CSRP2, LINC01611, USP35, CCDC3, PCDHB7, JAK2, LINC01449, MYH9, C11orf96, ADRA2C, PXDC1, CLIC4, TASP1, EFEMP1, ADIRF, CSPG4, COL8A1, LTBP2, FGF13-AS1, KCTD10, NBEAL1, ITGA11, DSTN, PCDHB6, IER5L,
CRISPLD1, OGN, INHBA, ASPN, PKD2, STK38L, RNF180, HDX, FOXD2-AS1, CRLF1, C1orf54, FHL5, ITGB5, ECM2, ESD, OMD, ARHGEF39, CD151, PCDHB11, GGTA1P, PMEPA1, ITGBL1, HAPLN3, ZNF362, KLHL26,
PRRX2, PDGFA, KCNK15, RSU1, ACTN4, CPXM2, SH3RF3, ID2, GDF7, ROR1, SOD3, PCDHB9, LINC01450, MYH10, VCAN, SULF1, TPH1, ROCK1, LETR1, UGGT2, ARHGEF17, CRIP1, AMIGO2, RRAS, GLIS2,
ADRA1B, GPC6, FAM180A, TNFRSF11B, COL21A1, ATP10A, NOTCH3, CCDC107, CNTN4-AS2, GLT8D2, HRCT1, CYB5R3, LINC01592, FGF14, TMEM92-AS1, FN1, GPR20, FBLN5, SSR4P1, MAN2B2, GLIPR1, CFAP97, ATL3, MARVELD1, SUGCT,
CRIM1, EFHD1, CA5B, GULP1, RPS6KA6, LOXL1, SACS-AS1, PCDHB8, TLN1, CCDC102A, RTL8B, YAP1, PDGFC, VGLL4, AEBP2, PRELP, MGP, ST6GAL2, C1QTNF7, CACTIN-AS1, PCDHB10, NAV2, SYDE1, LTBP3, RCAN2,
STIMATE, CCN3, OSR1, PIGK, MSRB3, FTX, TPM2, VIM, ADAMTSL3, ENOX2, LINC01265, SMOC2, PTGIS, CMKLR1, GABRR1, FRY, TIMP2, SBDSP1, SDK1, ADAMTS10, SNX7, FCHSD2, IRAG1, PTGIR, TMSB15B,
ITGB3, LINC01615, EOGT, SNX18, NHS, PCDHGA2, NGF, LINC01139, POGLUT3, JAG1, PITPNB, MIR497HG, RHBDF1, FZD1, ACTB, HES4, NXNL2, LGR6, RBMS3, MAP7D3, THSD7B, ZNF385D, VASN, LINC02269, CCN5,
FILIP1L, THBS2, METTL24, HEYL, ESYT2, TINAGL1, UBA2, SPEG, PCDH7, MBNL1, MANEA-DT, ANKRD37, OLFML2B, MED27, FIBIN, JAM3, LURAP1, ADAMTS9-AS2, ITGA3, KCTD9, PGF, SCUBE3, ENAH, MAP3K7CL, LDLRAD4-AS1,
PLD5, RASSF3, PCSK7, SAMMSON, LINC02523, HMCN1, TNS1, PRSS23, PCDHB12, ALDH1B1, FKBP7, VAMP4, MTHFD1L, OSTM1, MTMR8, CRTC3, TBX2-AS1, HOTAIR, EPS8, ITGB1, OCA2, LINC02181, MFAP4, STAC, NR2F2-AS1

Transcription factor: FOXC2 (forkhead box C2)
